# TG(22:0/22:5(7Z,10Z,13Z,16Z,19Z)/22:2(13Z,16Z))

Organism: Homo sapiens
Source: Harmonizome dataset HMDB Metabolites of Enzymes
Set type: metabolite
Association: protein-metabolite associations by manual literature curation
Measurement: association by literature curation

Genes (34):
APOA1 LIPF LIPA APOB MOGAT2 CES1 CPT1B CD36 MTTP DGAT1 APOE APOA4 LIPE MOGAT1 PNPLA3 P4HB PNPLA4 PNLIPRP1 PNLIPRP2 MOGAT3 CPT1A CPT2 APOC3 PLB1 SLC27A1
CEL APOA5 CETP LPL PNLIP LIPC DGAT2 MGLL LIPG

Link: http://www.hmdb.ca/metabolites/HMDB46946
